# Horseshoe Kidney

Organism: Homo sapiens
Source: DisGeNET, all sources
Class: Congenital Abnormality

Score 0.1 to 0.3 (48):
- SON (SON DNA and RNA binding protein)
- MYRF (myelin regulatory factor)
- DKC1 (dyskerin pseudouridine synthase 1)
- FANCA (FA complementation group A)
- FANCC (FA complementation group C)
- FANCD2 (FA complementation group D2)
- FANCE (FA complementation group E)
- FGFR2 (fibroblast growth factor receptor 2)
- GJB2 (gap junction protein beta 2)
- MNX1 (motor neuron and pancreas homeobox 1)
- HNF4A (hepatocyte nuclear factor 4 alpha)
- HNRNPU (heterogeneous nuclear ribonucleoprotein U)
- HRAS (HRas proto-oncogene, GTPase)
- KRAS (KRas proto-oncogene, GTPase)
- NRAS (NRAS proto-oncogene, GTPase)
- PBX1 (PBX homeobox 1)
- POR (cytochrome p450 oxidoreductase)
- RARB (retinoic acid receptor beta)
- SC5D (sterol-C5-desaturase)
- SNRPB (small nuclear ribonucleoprotein polypeptides B and B1)
- SRY (sex determining region Y)
- SSR4 (signal sequence receptor subunit 4)
- HNF1B (HNF1 homeobox B)
- WT1 (WT1 transcription factor)
- HMGA2 (high mobility group AT-hook 2)
- RBM10 (RNA binding motif protein 10)
- ADAMTS3 (ADAM metallopeptidase with thrombospondin type 1 motif 3)
- SEMA3E (semaphorin 3E)
- RBM8A (RNA binding motif protein 8A)
- CD96 (CD96 molecule)
- LEMD3 (LEM domain containing 3)
- DSTYK (dual serine/threonine and tyrosine protein kinase)
- TCTN3 (tectonic family member 3)
- DYNC2LI1 (dynein cytoplasmic 2 light intermediate chain 1)
- FANCI (FA complementation group I)
- CHD7 (chromodomain helicase DNA binding protein 7)
- PACS1 (phosphofurin acidic cluster sorting protein 1)
- SALL4 (spalt like transcription factor 4)
- SMOC1 (SPARC related modular calcium binding 1)
- STRA6 (signaling receptor and transporter of retinol STRA6)
- PORCN (porcupine O-acyltransferase)
- THOC6 (THO complex subunit 6)
- FAT4 (FAT atypical cadherin 4)
- GREB1L (GREB1 like retinoic acid receptor coactivator)
- CCNQ (cyclin Q)
- CCBE1 (collagen and calcium binding EGF domains 1)
- ESCO2 (establishment of sister chromatid cohesion N-acetyltransferase 2)
- CFAP418 (cilia and flagella associated protein 418)

Score below 0.1, mostly text-mined (3):
EGFR, TSC2, SMUG1

UMLS: C0221353
